Compound: PD134291
Species: Homo sapiens
Database: Probes & Drugs

Targets (4):
- PIK3CA (phosphatidylinositol-4,5-bisphosphate 3-kinase catalytic subunit alpha): cellular pActivity 6.52
- ATR (ATR checkpoint kinase): biochemical pActivity 8.7; cellular pActivity 8.1
- KCNH2 (potassium voltage-gated channel subfamily H member 2): biochemical pActivity 5.34
- MTOR (mechanistic target of rapamycin kinase): biochemical pActivity 7.28; cellular pActivity 5.61
